GO term: 3'-5' DNA/RNA helicase activity
Species: Homo sapiens
Database: Gene Ontology annotations
Description: Unwinding of a DNA/RNA duplex in the 3' to 5' direction, driven by ATP hydrolysis.
Identifier: GO:0033679
Synonyms: 3' to 5' DNA/RNA helicase activity; ATP-dependent 3' to 5' DNA/RNA helicase activity; ATP-dependent 3'-5' DNA/RNA helicase activity
Parent terms: is a DNA/RNA helicase activity
Aspect: molecular function
Evidence codes: IDA direct assay; IEA electronic annotation

Genes annotated directly (1):
- DHX9 (DExH-box helicase 9): enables, IDA PMID:1537828; IDA PMID:21561811; IEA
